# osmotic stress resistance: decreased (glucose)

Organism: Saccharomyces cerevisiae S288C
Source: Saccharomyces Genome Database phenotype annotations

Genes whose perturbation gives this phenotype (1):
- TOR2 (phosphatidylinositol kinase-related protein kinase TOR2): null, classical genetics PMID:27019749

Parent terms: is a osmotic stress resistance: decreased
